Organism: Homo sapiens
Source: Enrichr library Rare Diseases AutoRIF ARCHS4 Predictions
Set type: genes associated with a disease
Resource: https://amp.pharm.mssm.edu/geneshot/

Genes (200):
SNX9, CD151, EMILIN1, COL5A2, DAPK3, CALU, VASN, CRTAP, MMP14, FURIN, CLIC4, MICAL2, LAMC1, SERPINH1, LRP10, FN1, COL1A1, RAB5C, LOXL2, DAB2, BGN, ADAMTS2, MXRA8, DDR2, TLN1,
PXDN, SDF4, CREB3L1, TAOK2, TSPAN4, LAMB2, ARHGEF11, COL5A1, FRMD6, NBL1, NIBAN2, FBN1, COL6A2, MVP, WDR1, PVR, C1S, GRINA, SLC12A4, RAB11FIP5, SORBS3, EPAS1, CLMP, LOX, MGAT1,
PDCD1LG2, PNPLA6, LGALS1, MYO9B, MYL9, ZBTB47, RHOC, ZYX, FKBP9, FLNA, PXDC1, CYTH3, CDC50A, ZCCHC24, CALD1, PALM2AKAP2, PLEKHM2, NID1, CDH11, PIP5K1C, TOM1, TAGLN, GNG12, RRAS, GAS6,
DRAM1, LOXL1, CD81, EFEMP2, CRIM1, METRNL, PFKFB3, COL16A1, EXT1, CAVIN1, MYO1C, ITGB1, ANXA5, TRIP10, SEC61A1, TGFBI, LPAR1, CKAP4, FKBP10, CEBPB, PPARD, ARHGEF17, CDC42EP1, TMEM127, PCOLCE,
NEK7, CTSZ, TGFBR2, HTRA1, MYH9, COL6A1, IGFBP7, GNS, JCAD, ENG, MYOF, SPHK1, EHD2, ARHGAP31, FBLN5, PARVA, TNS3, MAPKAPK2, SIRPA, FOSL2, C1R, COL6A3, SSC5D, CHMP4B, ZNF469,
TFE3, LASP1, MAP4, TPM4, THBS1, ITGBL1, DKK3, PDGFRB, SLC39A7, ITGA11, LAMB1, COL4A2, ACTN1, SH3PXD2A, LAMP1, NDST1, SPARC, VEGFC, SYDE1, RNH1, CDC42BPB, H6PD, LTBP2, GPC1, COL1A2,
SPSB1, ADAM9, TBC1D2B, HEG1, TUBB6, NTN4, PDLIM7, BMP1, CAPNS1, ITGB5, PLXND1, CCDC80, ECE1, NAGLU, ZDHHC5, TIMP2, TNIP1, LMNA, EVC, ANXA6, MMP2, CYB5R3, COPZ2, ADGRA2, PTX3,
TRAM2, RCN3, TMBIM1, PLOD1, KIRREL1, IGFBP4, GRN, CHPF2, SLC39A13, LRP1, MRC2, SCARF2, CTIF, ZC3H7B, FAM20C, RRBP1, INF2, CAPN2, FSTL1, MRGPRF, HDLBP, IL13RA1, CD248, NUCB1, COL12A1

Set: Pigment-dispersion syndrome
